Gene list: BL2767 (PRMT2)
Species: Homo sapiens
Database: Harmonizome dataset NURSA Protein Complexes
Set type: protein complex
Association: protein-protein complex associations by identification of protein in complex recovered using IP-MS
Measurement: protein complex by immuno-precipitation followed by mass spectrometry

Genes (47):
- DDB1 (damage specific DNA binding protein 1)
- HSPA2 (heat shock protein family A (Hsp70) member 2)
- HSPA8 (heat shock protein family A (Hsp70) member 8)
- DDX39A (DExD-box helicase 39A)
- RAB33B (RAB33B, member RAS oncogene family)
- DCD (dermcidin)
- HSPA5 (heat shock protein family A (Hsp70) member 5)
- TMPO (thymopoietin)
- HSPA6 (heat shock protein family A (Hsp70) member 6)
- USF3 (upstream transcription factor family member 3)
- TUBB2A (tubulin beta 2A class IIa)
- TOP2B (DNA topoisomerase II beta)
- SF3B3 (splicing factor 3b subunit 3)
- TUBB (tubulin beta class I)
- DLST (dihydrolipoamide S-succinyltransferase)
- TUBB4B (tubulin beta 4B class IVb)
- TOP2A (DNA topoisomerase II alpha)
- ACTG1 (actin gamma 1)
- NUCLEOLIN (nucleolin multifunctional protein)
- HNRNPU (heterogeneous nuclear ribonucleoprotein U)
- CTBP2 (C-terminal binding protein 2)
- RPL11 (ribosomal protein L11)
- KDM1A (lysine demethylase 1A)
- DDX5 (DEAD-box helicase 5)
- TUBB6 (tubulin beta 6 class V)
- PCBP1 (poly(rC) binding protein 1)
- HSP90AB1 (heat shock protein 90 alpha family class B member 1)
- LMNA (lamin A/C)
- GTF2IRD2B (GTF2I repeat domain containing 2B)
- VIM (vimentin)
- LTBP2 (latent transforming growth factor beta binding protein 2)
- RBBP7 (RB binding protein 7, chromatin remodeling factor)
- NUMA1 (nuclear mitotic apparatus protein 1)
- RPA1 (replication protein A1)
- EXOC8 (exocyst complex component 8)
- THEMIS (thymocyte selection associated)
- DDX41 (DEAD-box helicase 41)
- RPS3 (ribosomal protein S3)
- HSPA1B (heat shock protein family A (Hsp70) member 1B)
- MYL12A (myosin light chain 12A)
- PRPF19 (pre-mRNA processing factor 19)
- DDX17 (DEAD-box helicase 17)
- TUBA1C (tubulin alpha 1c)
- RPLP0 (ribosomal protein lateral stalk subunit P0)
- MKI67 (marker of proliferation Ki-67)
- EEF1A2 (eukaryotic translation elongation factor 1 alpha 2)
- TUBA3E (tubulin alpha 3e)
